# AIA(WBbt:0006812)

Organism: Caenorhabditis elegans
Source: WormEnrichr library Anatomic Associations WormBase 2018
Set type: genes associated with an anatomical structure

Genes (28):
ace-3, ace-4, cho-1, cng-1, cog-1, dkf-1, efn-2, flp-1, flp-2, gcy-28, glr-2, gpa-2, gpla-1, ins-1, mgl-1, mod-1, mps-4, npr-11, npr-22, npr-5, ntr-2, pnc-1, scd-2, sra-11, srab-4,
ttx-3, unc-103, unc-17
